flunitrazepam
Homo sapiens, DSigDB

Evidence: text mining of abstracts

Genes named with it (1):
- SLC6A3 (solute carrier family 6 member 3): PMID 20114035, 22564411, 19953653, 21640749, 20652804, 22433179
